# PKMYT1 IDG kinase ARCHS4 coexpression

Organism: Homo sapiens
Source: Enrichr library ARCHS4 IDG Coexp
Set type: genes whose expression correlates most with the named gene across public RNA-seq samples
Resource: http://amp.pharm.mssm.edu/archs4

Genes (299):
DHX37, TTLL12, LIG1, GEMIN4, PIGQ, SF3B2, SF3B4, RABL6, FEN1, ZNF768, SNRPA, POLD2, SGTA, SAPCD2, KIFC1, TRIM28, CPSF1, POLD1, LRRC14, KIF2C, CAD, SPINDOC, ZNF598, CDC45, TCOF1,
NOC2L, TRIP6, TUBB, NCAPH, ESPL1, CTPS1, CDC6, AURKAIP1, CCT7, EIF3B, MCM4, MYO19, NME4, TONSL, MCM5, RPL8, YARS1, PCNA, NDOR1, CLUH, MKI67, MRPS2, GTF3C5, TROAP, PHB2,
HASPIN, PDAP1, SPAG5, TICRR, CLN6, RAC3, RFWD3, SAE1, NUP205, PLK1, ALYREF, BCL2L12, PYCR1, DYNC2I2, TMUB1, TRIP13, DDX11, CDC25A, E2F1, MCM2, PES1, SLC1A5, GANAB, MELK, KPNB1,
PPM1G, WDR18, PSMD3, FANCG, XRCC3, NCAPH2, MTHFD1, TUBA1B, PPAN, CDCA4, NCAPD2, KIF18B, ZWINT, RNPS1, STRN4, ARHGDIA, RNF40, DHFR, RHOT2, SLC25A1, HROB, PRR22, IRAK1, MRPL37, THAP7,
SRSF2, PSMC3, RCC1, ENTR1, DUS1L, TEDC2, PA2G4, KLHL17, RBM42, CDC20, FARSA, SIVA1, CDK16, POM121, NELFB, RFC2, MRPL12, CENPO, DAZAP1, RPUSD1, RANGAP1, HNRNPL, LSM4, CHERP, TRAP1,
EDC4, SSRP1, ORC1, SF3A2, SMARCA4, RRP1B, MDC1, PRRC2A, HCFC1, ADISSP, TCF19, BSG, CENPM, CDK2, LMNB2, CEP131, PPIA, FKBP4, CBX2, PPP5C, NME2, PELP1, UNG, NUDC, ATAD3A,
CDT1, RANBP1, WDR62, DDX54, INTS1, MCM7, CHAF1A, NCAPG2, KIF22, RP11-250H24.2, THOP1, SIGMAR1, PRMT1, HDGF, RPS2, TFDP1, RAVER1, BOP1, MTA1, RRM2, MCM10, TAF6, NCLN, PARP1, FANCA,
HGH1, UBE2M, TOMM40, TUBG1, NUP188, ILF3, COMTD1, TPX2, NUP210, AMH, ZNF282, U2AF2, HNRNPM, HAUS5, PRELID1, CHTF18, TUFM, TUBB4B, TRAF7, SETD1A, CCDC86, CCNF, KHSRP, TIMELESS, PPP1R14B,
EIF3C, SCRIB, PHB1, STIP1, TYMS, SMPD4, POLRMT, TCF3, ATXN2L, MRPL4, MRPL28, MYBBP1A, PUF60, RALY, PIEZO1, RAD54L, NACC1, SLC4A2, HSPBP1, EIF4G1, UBE2S, RRP1, RPS10, GCN1, HNRNPAB,
JPT2, METTL26, HNRNPUL1, INCENP, C1QBP, EMD, PKN3, SENP3, RNASEH2A, MCM3, TMEM201, SLC25A10, POLE, CCT3, FOXM1, GPS1, SRM, PAQR4, SNAPC4, REEP4, RBM14, SMARCB1, MYBL2, EIF5A, TELO2,
RCC2, TEAD4, CDCA5, PTBP1, ZMYND19, MRPS34, ATAD3B, FANCI, ADRM1, SHMT2, ZNF512B, EXO1, CYC1, AHCY, HMGA1, LRRC45, PTGES2, TBL3, MAD2L2, SLC52A2, MCM6, AURKB, POLA2, FBXL19, EIF4EBP1,
H2AX, SRRT, GRWD1, MAZ, VARS1, NPM3, SNRPB, CAPN15, PRPF19, FUS, CCNA2, TACC3, SMARCD2, IPO4, CARM1, IFRD2, PHF19, AK2, USP5, TK1, IQGAP3, PHGDH, WDR5, LMNB1
